microRNA set: negative regulation of cilium assembly (GO:1902018)
Species: Homo sapiens
Database: miEAA, GO Annotations indirect mature

microRNAs (309):
hsa-let-7b-5p, hsa-miR-103a-3p, hsa-miR-105-5p, hsa-miR-106a-5p, hsa-miR-106b-5p, hsa-miR-107, hsa-miR-10a-3p, hsa-miR-1225-5p, hsa-miR-1229-3p, hsa-miR-1229-5p, hsa-miR-1237-5p, hsa-miR-124-3p, hsa-miR-125b-5p, hsa-miR-1268a, hsa-miR-1268b, hsa-miR-1273h-5p, hsa-miR-1277-5p, hsa-miR-129-2-3p, hsa-miR-129-5p, hsa-miR-1293, hsa-miR-1295b-5p, hsa-miR-130b-3p, hsa-miR-135b-3p, hsa-miR-138-2-3p, hsa-miR-138-5p,
hsa-miR-141-3p, hsa-miR-142-5p, hsa-miR-1468-3p, hsa-miR-149-3p, hsa-miR-15a-5p, hsa-miR-15b-5p, hsa-miR-16-5p, hsa-miR-17-5p, hsa-miR-181a-5p, hsa-miR-181b-5p, hsa-miR-181c-5p, hsa-miR-181d-5p, hsa-miR-188-5p, hsa-miR-1908-5p, hsa-miR-190a-3p, hsa-miR-1912-3p, hsa-miR-1914-3p, hsa-miR-192-5p, hsa-miR-193b-3p, hsa-miR-195-5p, hsa-miR-197-3p, hsa-miR-199a-3p, hsa-miR-19a-3p, hsa-miR-19b-3p, hsa-miR-200a-3p,
hsa-miR-204-5p, hsa-miR-208a-5p, hsa-miR-208b-5p, hsa-miR-20a-5p, hsa-miR-20b-5p, hsa-miR-21-5p, hsa-miR-210-3p, hsa-miR-211-5p, hsa-miR-215-5p, hsa-miR-222-3p, hsa-miR-224-3p, hsa-miR-2682-5p, hsa-miR-26b-5p, hsa-miR-27a-3p, hsa-miR-29b-1-5p, hsa-miR-302c-5p, hsa-miR-3065-3p, hsa-miR-30b-3p, hsa-miR-30c-1-3p, hsa-miR-30c-2-3p, hsa-miR-30c-5p, hsa-miR-3121-3p, hsa-miR-3121-5p, hsa-miR-3122, hsa-miR-3125,
hsa-miR-3126-3p, hsa-miR-3128, hsa-miR-3130-5p, hsa-miR-3149, hsa-miR-3159, hsa-miR-3160-3p, hsa-miR-3165, hsa-miR-3166, hsa-miR-3184-5p, hsa-miR-3194-3p, hsa-miR-32-5p, hsa-miR-3201, hsa-miR-328-3p, hsa-miR-340-5p, hsa-miR-34a-5p, hsa-miR-34b-3p, hsa-miR-34b-5p, hsa-miR-34c-5p, hsa-miR-3609, hsa-miR-3614-5p, hsa-miR-363-5p, hsa-miR-3658, hsa-miR-3667-3p, hsa-miR-3672, hsa-miR-3679-3p,
hsa-miR-3681-5p, hsa-miR-3689a-3p, hsa-miR-3689b-3p, hsa-miR-3689c, hsa-miR-3689d, hsa-miR-375-3p, hsa-miR-376b-5p, hsa-miR-376c-5p, hsa-miR-377-5p, hsa-miR-381-5p, hsa-miR-383-3p, hsa-miR-3913-5p, hsa-miR-3916, hsa-miR-3926, hsa-miR-423-5p, hsa-miR-424-3p, hsa-miR-424-5p, hsa-miR-4272, hsa-miR-4278, hsa-miR-4280, hsa-miR-4302, hsa-miR-431-5p, hsa-miR-4311, hsa-miR-4329, hsa-miR-4426,
hsa-miR-4433a-3p, hsa-miR-4438, hsa-miR-448, hsa-miR-4482-5p, hsa-miR-4483, hsa-miR-4488, hsa-miR-449a, hsa-miR-449b-5p, hsa-miR-449c-5p, hsa-miR-4506, hsa-miR-450a-1-3p, hsa-miR-450a-5p, hsa-miR-4514, hsa-miR-4524a-3p, hsa-miR-4524a-5p, hsa-miR-4524b-5p, hsa-miR-4534, hsa-miR-4537, hsa-miR-4540, hsa-miR-455-3p, hsa-miR-4639-5p, hsa-miR-4647, hsa-miR-4662b, hsa-miR-4686, hsa-miR-4692,
hsa-miR-4697-5p, hsa-miR-4698, hsa-miR-4711-3p, hsa-miR-4716-3p, hsa-miR-4720-5p, hsa-miR-4728-5p, hsa-miR-4729, hsa-miR-4731-5p, hsa-miR-4733-3p, hsa-miR-4737, hsa-miR-4742-5p, hsa-miR-4766-5p, hsa-miR-4768-3p, hsa-miR-4786-5p, hsa-miR-4791, hsa-miR-4796-3p, hsa-miR-4799-3p, hsa-miR-4802-5p, hsa-miR-484, hsa-miR-494-3p, hsa-miR-497-5p, hsa-miR-500a-5p, hsa-miR-5011-5p, hsa-miR-503-3p, hsa-miR-503-5p,
hsa-miR-506-3p, hsa-miR-5088-5p, hsa-miR-5089-5p, hsa-miR-509-3p, hsa-miR-510-3p, hsa-miR-515-5p, hsa-miR-5194, hsa-miR-519a-3p, hsa-miR-519b-3p, hsa-miR-519c-3p, hsa-miR-519d-3p, hsa-miR-519d-5p, hsa-miR-519e-5p, hsa-miR-522-3p, hsa-miR-526b-3p, hsa-miR-548a-5p, hsa-miR-548ab, hsa-miR-548ad-5p, hsa-miR-548ae-5p, hsa-miR-548ah-5p, hsa-miR-548aj-5p, hsa-miR-548ak, hsa-miR-548am-5p, hsa-miR-548ap-5p, hsa-miR-548aq-5p,
hsa-miR-548ar-5p, hsa-miR-548as-5p, hsa-miR-548at-5p, hsa-miR-548au-5p, hsa-miR-548av-5p, hsa-miR-548aw, hsa-miR-548ay-5p, hsa-miR-548b-5p, hsa-miR-548bb-5p, hsa-miR-548c-5p, hsa-miR-548d-5p, hsa-miR-548f-5p, hsa-miR-548g-5p, hsa-miR-548h-5p, hsa-miR-548i, hsa-miR-548j-5p, hsa-miR-548k, hsa-miR-548l, hsa-miR-548o-5p, hsa-miR-548p, hsa-miR-548w, hsa-miR-548x-5p, hsa-miR-548y, hsa-miR-552-5p, hsa-miR-558,
hsa-miR-5588-5p, hsa-miR-5589-5p, hsa-miR-559, hsa-miR-5590-3p, hsa-miR-564, hsa-miR-5681b, hsa-miR-5691, hsa-miR-5695, hsa-miR-593-3p, hsa-miR-6086, hsa-miR-6089, hsa-miR-6134, hsa-miR-630, hsa-miR-646, hsa-miR-648, hsa-miR-6499-3p, hsa-miR-6500-3p, hsa-miR-6513-5p, hsa-miR-6516-5p, hsa-miR-661, hsa-miR-663a, hsa-miR-665, hsa-miR-6732-5p, hsa-miR-6733-3p, hsa-miR-6734-3p,
hsa-miR-6734-5p, hsa-miR-6738-5p, hsa-miR-6742-3p, hsa-miR-6745, hsa-miR-6748-5p, hsa-miR-6756-5p, hsa-miR-6766-5p, hsa-miR-6769a-5p, hsa-miR-6769b-5p, hsa-miR-6776-5p, hsa-miR-6779-5p, hsa-miR-6780a-5p, hsa-miR-6785-5p, hsa-miR-6787-3p, hsa-miR-6787-5p, hsa-miR-6788-5p, hsa-miR-6794-5p, hsa-miR-6799-5p, hsa-miR-6805-3p, hsa-miR-6805-5p, hsa-miR-6818-3p, hsa-miR-6825-5p, hsa-miR-6832-3p, hsa-miR-6838-3p, hsa-miR-6838-5p,
hsa-miR-6840-3p, hsa-miR-6844, hsa-miR-6845-3p, hsa-miR-6849-3p, hsa-miR-6849-5p, hsa-miR-6851-5p, hsa-miR-6856-3p, hsa-miR-6859-5p, hsa-miR-6864-3p, hsa-miR-6866-3p, hsa-miR-6868-5p, hsa-miR-6872-3p, hsa-miR-6883-5p, hsa-miR-6888-5p, hsa-miR-6895-3p, hsa-miR-7-5p, hsa-miR-7106-5p, hsa-miR-7112-5p, hsa-miR-744-5p, hsa-miR-766-5p, hsa-miR-769-5p, hsa-miR-7705, hsa-miR-7853-5p, hsa-miR-7856-5p, hsa-miR-7977,
hsa-miR-8054, hsa-miR-8055, hsa-miR-8082, hsa-miR-877-5p, hsa-miR-887-5p, hsa-miR-92a-3p, hsa-miR-92b-3p, hsa-miR-93-5p, hsa-miR-98-5p
